GO term: diphthine methyl ester synthase activity
Species: Saccharomyces cerevisiae S288C
Database: Gene Ontology annotations
Description: Catalysis of the reaction: 2-[(3S)-amino-3-carboxypropyl]-L-histidyl-[translation elongation factor 2] + 4 S-adenosyl-L-methionine = diphthine methyl ester-[translation elongation factor 2] + 3 H+ + 4 S-adenosyl-L-homocysteine.
Identifier: GO:0141133
Parent terms: is a protein methyltransferase activity; is a S-adenosylmethionine-dependent methyltransferase activity
Aspect: molecular function
Evidence codes: IDA direct assay; IEA electronic annotation; IMP mutant phenotype

Genes annotated directly (1):
- DPH5 (diphthine synthase): enables, IMP PMID:1508200; IDA PMID:24739148; IDA PMID:3042777; IEA
